Disease: lethal congenital contracture syndrome 10
Species: Xenopus tropicalis
Database: Alliance of Genome Resources disease annotations
Description: A lethal congenital contracture syndrome characterized by fetal akinesia, multiple contractures, shortening of upper and lower limbs, and narrow chest and thorax that has material basis in homozygous mutation in the NEK9 gene on chromosome 14q24.
Identifier: DOID:0061266
Synonyms: LCCS10; NEK9-RELATED LETHAL SKELETAL DYSPLASIA
Parent terms: is a lethal congenital contracture syndrome
Evidence codes: IEA electronic annotation

Associated genes (1):
- nek9 (NIMA-related kinase 9): implicated via orthology, IEA based on NEK9 (Hsa)
